abdominal 5 lateral monoscolopidial chordotonal organ lch1
Drosophila melanogaster, FlyBase phenotype annotations (phenotypic class, or the anatomical structure affected)

Any abdominal lateral monoscolopidial chordotonal organ lch1 (FBbt:00002823) that is part of some abdominal segment 5 (FBbt:00000026).

Identifier: FBbt:00002828
Parent terms: is a abdominal lateral monoscolopidial chordotonal organ lch1; part of larval abdominal segment 5

Genes whose perturbation gives this phenotype (2):
- lola (longitudinals lacking): lola<5D2> PMID:8050351; lola<2B13> PMID:8050351
- Nrg (Neuroglian): Nrg<l10> (heat sensitive) PMID:9058324
